Organism: Homo sapiens
Source: MSigDB 2026.2.Hs, GO biological process

Members (6):
SFXN5, SLC13A2, SLC13A3, SLC13A5, SLC25A1, SLC35G1

Gene set: GOBP_TRICARBOXYLIC_ACID_TRANSPORT
tricarboxylic acid transport
Exact source: GO:0006842
